# ethanolaminephosphotransferase activity

Organism: Schizosaccharomyces pombe
Source: Gene Ontology annotations
Aspect: molecular function
Evidence codes: ISO sequence orthology

Catalysis of the reaction: CDP-ethanolamine + 1,2-diacylglycerol = CMP + a phosphatidylethanolamine.

Genes annotated directly (1):
- ept1 (CDP-alcohol phosphatidyltransferase class-I family protein): enables, ISO

Identifier: GO:0004307
Parent terms: is a CDP-alcohol phosphatidyltransferase activity
